Escherichia fergusonii: curated Gene Ontology annotations
Source: UniProt-GOA
Evidence codes: ISS sequence or structural similarity

NAD binding (molecular function, GO:0051287)
- gapA (Glyceraldehyde-3-phosphate dehydrogenase): enables, ISS

glyceraldehyde-3-phosphate dehydrogenase (NAD+) (phosphorylating) activity (molecular function, GO:0004365)
- gapA: enables, ISS

cell outer membrane (cellular component, GO:0009279)
- ompA (Outer membrane protein A): located in, ISS
